Organism: Drosophila melanogaster
Source: FlyEnrichr library GO Biological Process 2018
Set type: genes annotated to a Gene Ontology biological process

Genes (12):
Ask1 Ddc e Hr38 lic mgl Mkk4 p38a p38b p38c ple y

Set: regulation of adult chitin-containing cuticle pigmentation (GO:0048082)
